Organism: Bos taurus
Source: Gene Ontology annotations
Aspect: biological process
Evidence codes: IBA biological aspect of ancestor

Genes annotated directly (1):
- AANAT (aralkylamine N-acetyltransferase): involved in, IBA

Further genes annotated to more specific terms (20):
CRY2, SIK1, ATOH7, PER2, ID2, FBXL21, PPP1CC, TP53, PER1, PPP1CB, OPN5, USP2, PML, CRY1, BHLHE40, FBXL3, PRL, PDE6B, RBM4, PPP1CA

GO term: photoperiodism
Any process that results in a change in state or activity of an organism (in terms of movement, secretion, enzyme production, gene expression, etc.) as a result of detection of, or exposure to, a period of light or dark of a given length, measured relative to a particular duration known as the 'critical day length'. The critical day length varies between species.
Identifier: GO:0009648
Synonyms: response to day length; response to night length; response to photoperiod
Parent terms: is a response to light stimulus
Child terms with annotated genes: entrainment of circadian clock by photoperiod (19); long-day photoperiodism (1)
